Organism: Homo sapiens
Source: ChEA3 tissue library, ovary
Content: genes co-expressed with the factor in samples of this tissue

Co-expressed genes (300):
ZNF610, ZNF649, ZNF528, CDC42, ZNF468, SLX4IP, C6orf62, PAFAH1B2, ZNF701, RBM7, SDHD, SGPL1, BROX, SCP2, TMBIM6, ARID5B, ZNF816, SPCS2, MPZL2, CXADR, CD164, ING3, PAN3, TMEM50B, B2M,
ZIK1, SLC35A1, SLC30A7, ZNF350, SEC22B, FTL, ZNF271P, KBTBD3, TMEM59, VPS35, UBC, SOX4, STK17B, PPP2R5C, MYNN, FAM204A, ACVR2A, FAM76A, TMBIM4, MEAF6, H3-3B, WTAP, CACUL1, SLC25A3P1, HMGCL,
TOR1AIP2, STT3A, LAMTOR3, ATP6AP2, TMEM35B, ZNF410, BCL10, RO60, TMEM14A, COMMD6, RP11-544M22.13, PARD6B, YPEL5, LMBRD1, THUMPD1, RP11-320P11.1, MRPS10, ZNF28, RIN2, SKP1, IFT52, NCK1, CARD16, CNOT9, USP4,
TMEM230, ZNF626, GLUL, ABHD16A, RPS19, ZNF680, TBL1XR1, BAG5, ZNF160, SRP9, MTPAP, ZNF543, MIER1, GNAI3, DHRS3, PPP1CB, EIF4EP1, ATP6V1G1, RBBP4, ZNF140, PSENEN, SKIL, PCNP, UBE2B, SET,
ZNF600, ZSCAN26, TMEM33, RNF24, RPL21P33, SLC35F2, TMED2, TMEM139, ARLN, AIG1, VWA5A, FAM114A1, DYNLRB2, THAP1, FMC1, CALM2, TMEM209, SRSF3, FOLR1, STMP1, RAP2B, LAPTM4A, LIN7C, SINHCAF, NUDT3,
PTEN, ARFIP1, DERL2, PGM2L1, PPP3CA, THYN1, PLSCR1, CFI, DNALI1, CAPZA2, ZSCAN31, TOB1, ZNF268, CGRRF1, ZNF808, MAP9, VAMP8, HBP1, CASP1, ABI1, SMIM30, MPZL3, SUMO1, GPBP1L1, MAP3K13,
CFAP300, IQCK, DCUN1D1, RWDD3, DAZAP2, CHP1, NUDT19, DPAGT1, USP2, OSCP1, ZFX, DAD1, MED4, CIBAR1, SSR1, MLF1, COQ10B, TMEM267, ZNF93, RBBP5, HIKESHI, COMMD3, DOK5, KLF10, MAT2B,
MAGED2, DCP1A, ECHDC1, AP5M1, TMPRSS3, RAB18, GALM, MOB4, ZNF165, SHOC2, SYPL1, SMIM22, UBXN2B, TRAF6, CAPZA1, RNF170, FBXO3, C4BPAP2, SLC39A11, XRN2, CREB1, NR2C2AP, MRPL42, ZNF322, DUSP10,
HIBCH, GOLGA7, FAAH2, YTHDF2, FNIP1, GABARAPL2, CYSTM1, PLPP5, NAMPTP1, CD9, RARS2, ATRAID, THNSL1, ACTR10, ASAH1, C1QTNF3-AMACR, ANAPC16, STXBP3, TSPYL1, NNMT, ZNF229, RP11-65B7.2, DYNLT1, ZMPSTE24, PSMB8,
ORC3, ZNF204P, GGPS1, SLC35A5, TMEM43, ZNF227, IFT46, WASHC3, TES, RP1-72A23.3, ZFAND6, CRYZL1, VPS29, ZNF84, ELF1, CEP20, S1PR2, TMEM179B, RNF141, SGMS2, ELF3, SELENOW, ZNF420, PIGC, SLPI,
ARL6IP5, FTLP1, RMND5A, ARPC5, RNF138, CFAP126, IFNGR1, ZNF148, LONP2, VTA1, NUMB, RCAN3, IMMP2L, LZIC, CFAP96, ENPP5, NDUFB2, HERPUD1, LMAN2L, GPR34, ARFGAP3, IFITM1, ACP1, GPBP1, ZNF879,
RLF, TMEM258, LAMP2, ZNF582, CCNC, TSN, ZFR, SPCS1, SOCS6, SFT2D1, CRIPT, POGLUT1, AP000304.12, PGGT1B, CTNNA1, NDUFA5, ZNF24, CBX5, SGCB, LY96, TSPAN6, CCDC28A, VCAM1, TSTD1, NCOA7

Transcription factor: ZNF880 (zinc finger protein 880)
